premature death
Mus musculus (genes given as human orthologs), Harmonizome dataset MPO Gene-Phenotype Associations

death after weaning age, but before the normal life span (Mus: after 3 weeks of age) (Mammalian Phenotype Ontology, MP_0002083)

Link: http://www.informatics.jax.org/searches/Phat.cgi?id=MP:0002083
Set type: phenotype
Association: gene-phenotype associations from phenotyping studies of knockout mice
Measurement: association by various assays depending on phenotype

Genes (836):
AGA, VIP, NFKB1, SPR, KMT2A, KCNAB2, DLX1, APP, MAPK3, DAND5, CUBN, NHLH1, DRD2, VPS54, SPTB, KIRREL1, COL4A4, DAZAP1, TGFB1, RECQL4, KLK4, GIMAP1-GIMAP5, RAD50, SPI1, ZNF24,
ARHGDIA, CELF4, EPB41L3, SLC18A2, ATP6V0A4, IGHM, RPS7, LACTB2, CNTNAP1, FAS, TUSC2, FZR1, TRIM54, TGFBR1, TOP3B, DCX, PLOD1, HTRA2, HR, GNAO1, ADAMTS13, ATN1, NLK, TREX1, SMN1,
NRK, TNFSF11, ANTXR2, DNASE1, EPM2A, GABBR2, AP3B1, KLHL20, RASSF9, COX7A1, STAM, GLIS2, GRIA2, G6PC1, UQCRFS1, CSRP3, PDGFA, TIMP3, REL, SLC6A3, USP14, AKAP12, SLC4A1, ZC3H12A, RELB,
CA12, BSN, SLC40A1, ETV1, KL, UGT8, PTPN22, CYS1, MUSK, CLN8, PRKDC, BICC1, SGSH, ARX, TBCE, TP53BP1, AQP11, TBX3, MZF1, SAMD9L, RABGGTA, INPP5D, SMPD1, LRIG2, CAPN5,
NEK8, ACADL, NR1H2, DST, OPA3, ARHGAP1, KITLG, RUNX1T1, CDKN2B, CDON, RASSF1, COL4A1, PFDN5, CTNNB1, FUS, PLG, PTPRC, TPO, SIRT7, CASK, SLC26A3, ATAD1, ATRN, CREBBP, ZNF423,
NPAS4, ZBTB20, SOX1, FOXF1, NPHP3, HLA-DQB1, PROP1, MIR128-2, NGF, SMAD3, INHBA, SELENOP, TNFRSF13B, SOX2, AGR2, SOS1, VAMP8, SERP1, MSRA, TTC7A, EDN2, EGFR, CHRNA3, GDF7, CLCN3,
PIK3C2A, SLC9A1, FXN, CERS1, SERPINI2, IL1RN, AK7, LAMP2, GLB1, ZFHX3, SPAG6, CAMK2A, ALOX15, SLC4A2, CLP1, RO60, CDK5RAP2, STAG1, APC, ANK3, CAVIN3, ASS1, BCL6, PDCD1, EAF2,
HSD17B2, EXT1, SLC22A5, CLDN4, GUSB, LMNA, GNPAT, PCGF2, RND3, TFCP2L1, E2F1, KCNA2, WWTR1, MSH2, EDNRB, HBEGF, PKHD1, POLG, CTSD, CECR2, NAPB, GADD45A, DBH, APAF1, AGRN,
PAX6, NFKBIA, UOX, AIRE, TTN, ADAM19, GJA1, PDSS2, GABRA1, DDB2, SLC19A3, CFC1, POLD1, ZIC1, MUC2, OSTM1, PTPRS, IFNG, OCA2, MTM1, SH3BP2, TERC, NIPBL, LYN, CACNA1A,
ACTG1, CHFR, SCN1B, ASPA, VDR, SALL1, PSAP, TLE5, VAX1, IRF8, BAD, HSD17B4, TWSG1, SSBP2, S1PR2, ZIC5, SMG1, RRM2B, MEF2A, RHBDF1, HOXB2, CLCN1, EXO1, CBX2, BMP7,
SLC26A2, PRKN, CPLX1, CTSA, SALL4, NPR1, CTSG, HELT, CTSF, GSTZ1, TGFBI, KALRN, SGCD, PNPLA2, COL3A1, MAN2A1, MMP14, HNF1A, HYAL2, EEF1A2, NFIC, TRAK1, WNT9B, F3, TNFAIP3,
MUS81, NTRK1, MDM2, MCM2, DES, NR5A1, LEPR, MEG3, OTC, BDKRB2, HSPG2, CHUK, IRS2, PCLO, NOS3, EDN3, ETHE1, ASL, SULF1, IRAG1, ZMPSTE24, RET, B4GALT1, MGP, HTR3A,
INPP4A, UCHL1, RIMS2, BECN1, PPM1D, ITPR1, UNC93B1, ATXN1, ABCG5, PAPSS2, PLAU, OTX2, GNG3, GPX7, SIRT6, CD47, CISD2, SUMF1, TPP1, FN1, FBN1, ITSN1, LYZ, ACTB, TRAF3IP2,
DCR, NKX2-2, SP6, TCF3, MAPKAPK5, EIF3M, MLH1, CYCS, CACNA1C, GCG, TPH2, LHX8, NINJ1, FOXP3, F9, SMARCB1, ITPKB, PI4K2A, STK11, FKBP1A, EPG5, SP4, SLC17A7, ECM1, DLL1,
SLIT3, ODAD2, CLEC1B, SOCS1, MPZ, NPC2, SPTBN1, TNFRSF11A, CCDC88A, TANK, PSEN1, CAV1, SCN5A, HIP1, COQ9, GFUS, RGN, OTX1, ABL1, NEUROD4, AR, PIK3R1, ANP32B, ACSS1, ENG,
AURKB, DRD1, CLN3, FZD4, LGI1, NOTO, ATM, FHIT, RNF8, MTUS1, GSX1, EN1, STK36, PCMT1, ACKR3, SRGAP3, SPTA1, COL10A1, FOS, MYB, RELN, CD151, KCNMA1, THRA, AHR,
NODAL, DCLRE1A, SLC19A2, COMMD3-BMI1, RASAL2, PTPN2, TLX2, ATXN7, FCGR2B, NEDD4L, CHD2, DNAJC3, CDK5R1, SCN8A, PER2, UNG, ATCAY, LBR, ITGB2, SLC7A10, AKT1, PLP1, MCM4, PPARG, RPA1,
FZD9, PTPRD, E2F5, NOS1, WT1, BCS1L, TNIP1, ASPH, ERCC2, CLCN7, DNMT3A, MBP, JAK3, SLC5A1, BRAF, ENPP1, PLA2G6, IL2RA, TRIB2, HAX1, CFTR, PITPNA, PMS2, RELA, HTT,
RFX4, PEX1, PARL, CLEC16A, HMOX1, CDKN1B, TCIRG1, ABCB1, CEBPA, MTA2, BHLHA15, CUL9, ERRFI1, SLC29A3, BCL2, PHIP, MCOLN1, HTR2C, ANK1, MTHFR, ATAD5, UIMC1, GAD2, ERCC1, E2F2,
ERCC5, CD22, NDUFS4, GBE1, ING1, MSH6, ARID4A, MITF, IDS, EFEMP1, NOTCH3, NPR2, FBXO4, ANKH, TNS2, THRB, GAP43, LAMA2, USF2, KIF27, ASXL2, TET2, SPRY1, NAGLU, TERT,
TK1, ACE, ICAM1, ABCC9, RXRG, MECP2, FASLG, DAB1, OPHN1, GRM1, SLC4A10, LDB3, AKAP10, SS18L1, MXI1, OXT, NTAN1, ACTA1, TP73, IRS1, PTGS2, TSC1, MAP3K14, TGFBR2, ASXL1,
SPEF2, KCNN3, GLRA1, PPP1R13L, SMARCAD1, QKI, TP63, BCL2L11, SLC2A4, LAMA5, APOE, LRRC7, C1QA, SIAH1, MYC, TIMM23, DERL2, HPRT1, BPNT1, PTPN6, GSN, SOCS7, TSHR, JAK2, ATR,
WNT3A, ACHE, CTLA4, NPR3, NHERF1, SGCG, IKZF3, BRCA2, CXCL12, FANCM, ABCA5, GNAI2, NAPA, CYLD, LMX1A, SLC17A5, ITGA7, RAB8A, LGR4, NEU1, SCARB2, FOXA2, MET, NOTCH1, KIF22,
C1GALT1, KIT, TRPC3, TP53, SERPINC1, ZEB1, MBOAT7, INS, KRAS, LPIN1, MYO5A, GUCY1B1, CHRNE, CEBPB, SEMA3A, MIR9-2, PTCH1, TRPM6, ATP8A2, B3GNT5, GABRB3, CFH, EFNB2, COL1A1, COL4A5,
ROCK1, IQGAP2, EBF1, ACTN4, ROCK2, PFDN1, FIG4, STRBP, BUB1B, DMRT3, XDH, LEP, SCN1A, GALC, FGF23, ITGA11, KIF26A, FOXO3, HMGB1, MEN1, IKZF1, BMAL1, CBS, ZNF148, LIG4,
CLN6, FXR1, PDCD4, NFIA, INHBB, GAN, RBBP8, DNAJC5, ADGRF5, DEGS1, FLNB, SIRT1, TENM3, CD2AP, AFF2, ID4, CASR, PPT1, PRKCD, USP18, NPC1, CTC1, GARS1, MAP1B, LAT,
GATA1, SPRY2, IDUA, SGMS1, PTS, PAX7, CHD7, BDNF, ITGB3, SULF2, E2F4, CUX1, PRF1, FADS1, SRC, KCNQ3, PURA, BCAT2, PPP3CA, NFKB2, TPP2, AQP2, NDFIP1, ZFP36, ADAM17,
KLF3, MSI1, STIM2, NOS2, RBL1, ACD, EDARADD, THBS2, NDRG1, KCNJ8, RASSF2, SV2A, HSD11B2, IGHMBP2, LARGE1, GGT1, COL4A3, CCR10, SLC7A7, PTPN11, TAX1BP1, RAD23B, SPTBN4, TYR, VTI1B,
VKORC1, SGPL1, HOXB8, TPT1, ATP1A3, INHA, IGF1, PPT2, TNF, LIPA, WASF1, ULK4, SAV1, PDGFRA, FGFR3, IL2RB, MYL2, HOXC4, MTSS1, TPBG, IRF2, GATA2, FKBP1B, CACNA2D2, ELK3,
HCN2, ATP2A2, PAX8, MCPH1, F7, SQSTM1, RARG, GLI2, GRIN1, CNP, KLF8, PRNP, COLQ, MUC5B, RB1, NEUROD2, PRDX1, CLPP, RUNX2, SLC30A5, AMPH, WWOX, FLT3, CENPB, PFKM,
SLC1A2, NDUFS6, NTRK3, FLNA, LHX3, PRKG1, PPIB, SNAP25, HEXB, ACVRL1, CDKN1A, FEZF2, CFL1, CEBPE, GABBR1, PAX5, SAMD4A, ACAN, TGM2, HLA-DMA, SCYL1, HYDIN, IL6ST, MYH11, RINT1,
PKD1, AGPAT2, E2F3, HADHB, PTEN, IL10, BCKDK, KDM6A, ZDHHC13, CASP3, SMAD4, NRP1, IL2, RARA, CDKN2A, KCNQ2, SURF1, GRN, BLOC1S6, NCOA3, MGRN1, FBXL20, KCNA1, ATP7A, MPV17,
TNNT2, STX1B, CSF1, CACNB4, FOXP2, PKD2, CRIPTO, PLCG2, GNE, NEK1, CNR1, TLR2, STUB1, CRHR1, CDKN2C, IL4R, RAF1, PRDM2, F13A1, GOLM1, CAMK4, FGA, MED30, NFE2L2, APRT,
GFI1, ICA1, POLE, FOXN1, KPNA1, ACADVL, ZIC3, KCNJ6, KAT6A, GSTK1, POU4F3
